# Isp3 layer of spore wall

Organism: Schizosaccharomyces pombe
Source: Gene Ontology annotations
Aspect: cellular component
Evidence codes: IDA direct assay; IMP mutant phenotype

The outermost layers of the spore wall, as described in Schizosaccharomyces pombe.

Genes annotated directly (1):
- isp3 (protein isp3): is active in, IDA PMID:24623719; IMP PMID:40452482 | located in, IDA PMID:33375328

Identifier: GO:1990916
Parent terms: is a cellular anatomical structure; part of ascospore wall
